Compounds and their targets, Probes & Drugs
Organism: Homo sapiens
Each line gives the genes, then the name.

OPRD1 (biochemical pActivity 5.88); OPRM1 (biochemical pActivity 6.17) -> PD187276
OPRD1 (biochemical pActivity 5.93; cellular pActivity 5.93); OPRK1 (biochemical pActivity 7.05; cellular pActivity 6.77); OPRM1 (biochemical pActivity 7.92; cellular pActivity 6.85) -> HERKINORIN
OPRD1 (biochemical pActivity 5.96) -> H-Cxp-ala-Gly-Phe-leu-OH
OPRD1 (biochemical pActivity 6.0); OPRM1 (biochemical pActivity 6.66) -> [Tyr-Pro-Phe-NH-CH2-]2
OPRD1 (biochemical pActivity 6.0); OPRM1 (biochemical pActivity 7.44) -> PD092472
OPRD1 (biochemical pActivity 6.09; cellular pActivity 5.35); AMPC (biochemical pActivity 5.9); OPRM1 (biochemical pActivity 6.46; cellular pActivity 6.18) -> ML-335
OPRD1 (biochemical pActivity 6.0; cellular pActivity 6.48); OPRK1 (biochemical pActivity 7.54; cellular pActivity 7.34); OPRM1 (biased agonist; biochemical pActivity 8.65; cellular pActivity 8.12) -> PZM21
OPRD1 (biochemical pActivity 6.1); MCL1 (biochemical pActivity 10.82; cellular pActivity 7.92) -> PD205433
OPRD1 (biochemical pActivity 6.14; cellular pActivity 6.14); OPRK1 (biochemical pActivity 7.75; cellular pActivity 7.75); OPRM1 (cellular pActivity 7.54) -> MCL-153
OPRD1 (biochemical pActivity 6.16); OPRM1 (biochemical pActivity 7.54) -> Tyr-Pro-Phe-Phe-NHCH3
OPRD1 (biochemical pActivity 6.17); OPRK1 (biochemical pActivity 6.17); OPRM1 (biochemical pActivity 6.17) -> PIPRADIMADOL
OPRD1 (biochemical pActivity 6.19); OPRM1 (biochemical pActivity 5.94) -> H-Tyr-Pro-Dap(6DMN)-Phe-NH2
OPRD1 (biochemical pActivity 6.21); OPRM1 (biochemical pActivity 7.18) -> PD092480
OPRD1 (biochemical pActivity 6.22); HTR6 (biochemical pActivity 5.83); SLC6A3 (biochemical pActivity 5.02) -> MSC-0516
OPRD1 (biochemical pActivity 6.22); OPRM1 (biochemical pActivity 6.46) -> PD185770
OPRD1 (biochemical pActivity 6.25); OPRK1 (biochemical pActivity 9.39); OPRM1 (biochemical pActivity 8.02) -> N-CPM[D-Pro-10]Dyn A-(1-11)
OPRD1 (biochemical pActivity 6.26); OPRK1 (biochemical pActivity 6.26); OPRM1 (biochemical pActivity 6.26) -> PD182758
OPRD1 (biochemical pActivity 6.3); OPRM1 (biochemical pActivity 8.14) -> PD092512
OPRD1 (biochemical pActivity 6.32) -> H-mCpa-Gly-Gly-Phe-Leu-OH
OPRD1 (biochemical pActivity 6.37); OPRM1 (biochemical pActivity 7.7) -> H-Dmt-Aba-Gly-NH-CH2-Bid
OPRD1 (biochemical pActivity 6.38); OPRM1 (biochemical pActivity 7.41); OPRL1 (biochemical pActivity 6.34) -> C6S
OPRD1 (biochemical pActivity 6.43); OPRM1 (biochemical pActivity 6.96) -> H-Tyr-D-Ala-Aic-Asp-Val-Val-Gly-NH2
OPRD1 (biochemical pActivity 6.44) -> ICI-174864
OPRD1 (biochemical pActivity 6.44) -> H-Poa-ser-Gly-Phe-Leu-Thr-OH
OPRD1 (biochemical pActivity 6.44); OPRK1 (biochemical pActivity 6.16); OPRM1 (biochemical pActivity 7.24) -> PD092478
OPRD1 (biochemical pActivity 6.44); OPRK1 (biochemical pActivity 8.72); OPRM1 (biochemical pActivity 8.24) -> MCL-458
OPRD1 (biochemical pActivity 6.44); OPRM1 (biochemical pActivity 7.96) -> PD092514
OPRD1 (biochemical pActivity 6.44); OPRM1 (biochemical pActivity 8.98) -> Tyr-Pro-Emp-Phe-NH2
OPRD1 (biochemical pActivity 6.51; cellular pActivity 7.7); OPRM1 (biochemical pActivity 6.0; cellular pActivity 6.57); CCKBR (cellular pActivity 5.66) -> Tyr-D-Nle-Gly-D-Trp-Nle-Asp-Phe-NH2
OPRD1 (biochemical pActivity 6.61); OPRM1 (biochemical pActivity 7.3) -> Tyr-Pro-Phe-Phe-OC(CH3)3
OPRD1 (biochemical pActivity 6.68); OPRM1 (biochemical pActivity 5.11) -> H-Tyr-D-Ala-Tic-Asp-Val-Val-Gly-NH2
OPRD1 (biochemical pActivity 6.68); OPRM1 (biochemical pActivity 8.38) -> H-Tyr-c[D-Orn-Aic-Glu]-NH2
OPRD1 (biochemical pActivity 6.77); OPRM1 (biochemical pActivity 7.7) -> PD092474
OPRD1 (biochemical pActivity 6.78); OPRM1 (biochemical pActivity 9.27) -> Tyr-Pro-Mmp-Phe-NH
OPRD1 (biochemical pActivity 6.8); OPRK1 (biochemical pActivity 5.96); OPRM1 (biochemical pActivity 7.1) -> PD092476
OPRD1 (biochemical pActivity 6.82; cellular pActivity 7.11); OPRM1 (biochemical pActivity 7.8; cellular pActivity 7.34); TACR1 (cellular pActivity 8.8) -> H-Tyr-D-Ala-Gly-Phe-Pro-Leu-Trp-NMe-Bzl
OPRD1 (biochemical pActivity 6.92; cellular pActivity 7.51); OPRM1 (biochemical pActivity 7.21; cellular pActivity 8.17); TACR1 (cellular pActivity 8.85) -> PD185786
OPRD1 (biochemical pActivity 6.94) -> Beta C N A
OPRD1 (biochemical pActivity 6.94); OPRM1 (agonist; biochemical pActivity 9.02) -> Ohmefentanyl
OPRD1 (biochemical pActivity 6.98); OPRM1 (biochemical pActivity 5.92) -> H-Aba-Gly-Gly-Phe-Leu-OH
